Organism: Homo sapiens
Source: Harmonizome
Gene-disease associations sourced from curated repositories, GWAS catalogues, animal models and the scientific literature

Neonatal Hypocalcemia: ATP6V0A2, CASR, PTH
Respiratory Compensation: CRCP, DDX41, OPN1LW, RAB11FIP1, REL, SIT1
Abnormal Lipid Deposits: PPARGC1A
Negativism In Catatonia: SLC6A4
Cerebrospinal Fluid Hypovolemia: FBN1
Simple Diverticular Disease Of Large Intestine: TLR2
Congenital Absence Of Pulmonic Valve: VEGFA
Acute Eczema: IL17A, IL23A
Acute Haemolytic Anaemia: G6PD, PPARA
Urachal Remnant: SMUG1
Photomyoclonic Seizures: KCTD7
Early Syphilis, Unspecified: AGRP, ARTN, FCGR1A, POLA1
Congenital Abnormal Hair Pattern: PPP1R13L
  A congenital abnormality of the distribution of hair growth. (Human Phenotype Ontology, HP_0011361)
Chromosome 9, Tetrasomy 9P: EXOSC3, S100A10
Absent Nail Of Hallux: KCNH1
Cyp2C9 Polymorphism: CYP2B6, CYP2C9, VKORC1
Foveal Hypoplasia And Anterior Segment Dysgenesis: SLC38A8
Aphalangy Of The Hands: RECQL4
  Absence of a digit or of one or more phalanges of a finger. (Human Phenotype Ontology, HP_0005886)
Congenital Atresia Of Larynx: FRAS1
Bilateral Foot Drop: NEB
Renal Thrombosis: PROC
Pemphigus Herpetiformis: DSG1
6Q25 Microdeletion Syndrome: ARID1B
Foot Osteomyelitis: ACR, CCT5, CRP, RAB7A, SPTLC1
Childhood Benign Occipital Epilepsy: KCNT1
Hemifacial Hypoplasia: PUF60, SIX5
  Unilateral underdevelopment of the facial tissues, including muscles and bones. (Human Phenotype Ontology, HP_0011332)
Pretibial Myxedema: CTLA4, HSPA1A, HSPA1B, TSHR
  A diffuse, non-pitting edema and thickening of the skin usually on the anterior aspect of the lower legs spreading to the dorsum of the feet. (Human Phenotype Ontology, HP_0200028)
Atypical Pulmonary Carcinoid Tumor: ATRX, DAXX, SDHD
Small Lymphocytic Lymphoma With Plasmacytoid Differentiation: IGH, PAX5
Reflux Gastritis: ALB

Collection: DisGeNET Gene-Disease Associations
